# visceral serous pericardium development (GO:0061032)

Organism: Danio rerio
Source: FishEnrichr library GO Biological Process GeneRIF Predicted zscore
Set type: genes predicted for the term from their co-expression with genes already linked to it

Genes (76):
- abrab (actin binding Rho activating protein b)
- tnnt2c (troponin T2c, cardiac)
- hoxd4a (homeobox D4a)
- rapsn (receptor-associated protein of the synapse, 43kD)
- mmp14b (matrix metallopeptidase 14b (membrane-inserted))
- myod1 (myogenic differentiation 1)
- cyp26c1 (cytochrome P450 family 26 subfamily C member 1)
- crb3a (crumbs cell polarity complex component 3a)
- cebp1 (CCAAT/enhancer binding protein (C/EBP) 1)
- srgap2 (SLIT-ROBO Rho GTPase activating protein 2)
- dld (deltaD)
- hoxb8a (homeobox B8a)
- mul2 (mitochondrial E3 ubiquitin protein ligase 2)
- smyd1a (SET and MYND domain containing 1a)
- fras1 (Fraser extracellular matrix complex subunit 1)
- meox1 (mesenchyme homeobox 1)
- mybpc2b (myosin binding protein Cb)
- slc7a3a (solute carrier family 7 member 3a)
- pdha1b (pyruvate dehydrogenase E1 subunit alpha 1b)
- vax1 (ventral anterior homeobox 1)
- sp9 (sp9 transcription factor)
- pak2a (p21 protein (Cdc42/Rac)-activated kinase 2a)
- cxcr4b (C-X-C motif chemokine receptor 4b)
- gcgrb (glucagon receptor b)
- neurog1 (neurogenin 1)
- atf6 (activating transcription factor 6)
- wnt11 (wingless-type MMTV integration site family, member 11)
- egfra (epidermal growth factor receptor a (erythroblastic leukemia viral (v-erb-b) oncogene homolog, avian))
- egfl6 (EGF like domain multiple 6)
- spns2 (SPNS lysolipid transporter 2, sphingosine-1-phosphate)
- ascl1b (achaete-scute family bHLH transcription factor 1b)
- amh (anti-Mullerian hormone)
- mespaa (mesoderm posterior aa)
- dbx1b (developing brain homeobox 1b)
- sox2 (SRY-box transcription factor 2)
- isl2a (ISL LIM homeobox 2a)
- notum2 (notum pectinacetylesterase 2)
- znf385c (zinc finger protein 385C)
- smad7 (SMAD family member 7)
- gna13a (G protein subunit alpha 13a)
- draxina (dorsal inhibitory axon guidance protein a)
- sulf1 (sulfatase 1)
- rac2 (Rac family small GTPase 2)
- erbb3a (erb-b2 receptor tyrosine kinase 3a)
- klf2a (KLF transcription factor 2a)
- six1b (SIX homeobox 1b)
- cfl1l (cofilin 1 (non-muscle), like)
- wasb (WASP actin nucleation promoting factor b)
- tmsb4x (thymosin beta 4 X-linked)
- olig2 (oligodendrocyte lineage transcription factor 2)
- osr1 (odd-skipped related transcription factor 1)
- selp (selectin P)
- crabp2a (cellular retinoic acid binding protein 2, a)
- cybb (cytochrome b-245 beta chain)
- chrnd (cholinergic receptor nicotinic delta subunit)
- lef1 (lymphoid enhancer binding factor 1)
- gna12a (G protein subunit alpha 12a)
- lmx1bb (LIM homeobox transcription factor 1, beta b)
- tnr (tenascin R (restrictin, janusin))
- ccndx (cyclin Dx)
- lft1 (lefty1)
- pax3a (paired box 3a)
- sox10 (SRY-box transcription factor 10)
- nes (nestin)
- cav3 (caveolin 3)
- sox9a (SRY-box transcription factor 9a)
- musk (muscle, skeletal, receptor tyrosine kinase)
- cavin4b (caveolae associated protein 4b)
- stac3 (SH3 and cysteine rich domain 3)
- atp1a2a (ATPase Na+/K+ transporting subunit alpha 2a)
- tnnt3a (troponin T type 3a (skeletal, fast))
- robo4 (roundabout, axon guidance receptor, homolog 4 (Drosophila))
- swap70b (switching B cell complex subunit SWAP70b)
- hoxc9a (homeobox C9a)
- dla (deltaA)
- mpx (myeloid-specific peroxidase)
